RNA polymerase II activity (GO:0001055)
Caenorhabditis elegans, WormEnrichr library GO Molecular Function AutoRIF Predicted zscore

Set type: genes predicted for the term from their co-expression with genes already linked to it

Genes (200):
abl-1, jac-1, C17E4.20, sop-2, cdc-25.2, git-1, unc-33, trpp-9, lin-12, dpy-21, lin-38, gex-2, mbk-1, epg-7, pbrm-1, chdp-1, mcd-1, T09B4.5, ssl-1, R09E10.5, mcm-7, dys-1, magi-1, myrf-2, taf-3,
Y39G10AR.11, lam-1, plx-1, jmjd-2, cht-1, K09F5.6, mig-38, sma-1, arrd-4, vav-1, sur-2, mep-1, pqn-15, coh-1, set-26, gei-8, din-1, pqn-65, daf-1, lin-59, zoo-1, pqn-39, C01G6.3, hmr-1, prp-8,
chd-3, adr-1, src-1, F33H2.3, pkn-1, tlk-1, syd-2, cbp-1, lam-2, cam-1, bltp-2, bltp-3B, wnk-1, gck-4, ZK1053.4, F53B3.5, rig-4, pop-1, sdn-1, dpy-22, tam-1, pis-1, smc-3, F28H6.4, sea-2,
pqn-87, citk-1, lam-3, nlr-1, igcm-3, ZK154.5, smk-1, syg-1, daf-3, F16B12.6, fbxc-51, egl-27, lrk-1, nsy-1, T26C12.3, lrch-1, cec-8, madd-2, wdfy-3, ptp-3, emb-5, bet-2, taf-1, baz-2, lin-13,
apa-2, cdh-4, unc-70, unc-40, ddr-2, unc-34, F31A3.5, pat-3, C06B8.7, sdc-1, rbr-2, lron-11, lsy-12, vab-1, ced-11, Y75B8A.6, mtm-5, syg-2, epg-2, sma-9, cec-5, efn-4, rga-9, sup-26, trr-1,
F44F1.6, nurf-1, lin-15B, inx-3, dpy-28, ldb-1, gei-4, alg-2, dpy-27, ten-1, sdc-3, sam-10, sax-3, pqn-41, sftb-1, hrpr-1, cls-3, lrp-2, cfz-2, mab-20, fmi-1, sor-1, spat-3, C52B9.8, snrp-200,
hst-3.2, phf-10, unc-84, vab-15, amx-1, aat-3, cdh-3, let-526, F12F6.1, plx-2, elks-1, ncam-1, chd-7, epi-1, set-16, ebax-1, F46H5.4, ztf-6, let-418, cnt-2, crb-1, C35E7.5, mtm-3, spr-4, ptrn-1,
sup-37, ubr-5, lgl-1, unc-73, gogo-1, hcp-6, dlg-1, top-2, grdn-1, F39C12.1, ncx-3, pqn-80, tol-1, swsn-4, C33D9.5, afd-1, pqe-1, sec-16A.2, swsn-7, dip-2, utx-1, spc-1, atg-2, mec-8, tln-1
